Organism: Homo sapiens
Source: Harmonizome dataset HMDB Metabolites of Enzymes
Set type: metabolite
Association: protein-metabolite associations by manual literature curation
Measurement: association by literature curation

Genes (34):
APOA1 APOA4 APOA5 APOB APOC3 APOE CD36 CEL CES1 CETP CPT1A CPT1B CPT2 DGAT1 DGAT2 LIPA LIPC LIPE LIPF LIPG LPL MGLL MOGAT1 MOGAT2 MOGAT3
MTTP P4HB PLB1 PNLIP PNLIPRP1 PNLIPRP2 PNPLA3 PNPLA4 SLC27A1

Gene set: TG(14:1(9Z)/18:4(6Z,9Z,12Z,15Z)/18:3(6Z,9Z,12Z))
Link: http://www.hmdb.ca/metabolites/HMDB48285
